Disease: Desminopathy
Species: Homo sapiens
Database: Orphanet rare diseases and associated genes
Description: A rare genetic skeletal muscle disease characterized by abnormal chimeric aggregates of desmin and other cytoskeletal proteins and granulofilamentous material at the ultrastructural level in muscle biopsies and variable clinical myopathological features, age of disease onset and rate of disease progression. Patients present with bilateral skeletal muscle weakness that starts in distal leg muscles and spreads proximally, sometimes involving trunk, neck flexors and facial muscles and often cardiomyopathy manifested by conduction blocks, arrhythmias, chronic heart failure, and sometimes tachyarrhythmia. Weakness eventually leads to wheelchair dependence. Respiratory insufficiency can be a major cause of disability and death, beginning with nocturnal hypoventilation with oxygen desaturation and progressing to daytime respiratory failure.
Identifier: ORPHA:98909
Parent terms: is a Syndrome associated with hypertrophic cardiomyopathy; is a Neuromuscular disease with dilated cardiomyopathy; is a Familial restrictive cardiomyopathy; is a Autosomal dominant distal myopathy; is a Myofibrillar myopathy; is a Inclusion myopathy; is a Qualitative or quantitative defects of desmin

Associated genes (1):
- DES (desmin): disease-causing germline mutation(s), PMID:11668632
